GTEx eQTL 2025
Organism: Homo sapiens
Source: Harmonizome
Significance values for all gene-SNP pairs testing likelihood that SNP affects gene expression

## chr7_100374499_A_G_b38
SNP on Chromosome 7 (Genotype Tissue Expression, rs7792525)
Genes: PILRA, PILRB

## chr5_56941308_T_A_b38
SNP on Chromosome 5 (Genotype Tissue Expression, rs2591963)
Genes: SETD9

## chr1_31755314_G_T_b38
SNP on Chromosome 1 (Genotype Tissue Expression, rs4949222)
Genes: ADGRB2

## chr5_81984004_T_C_b38
SNP on Chromosome 5 (Genotype Tissue Expression, rs138234011)
Genes: ATG10

## chr5_169559290_C_T_b38
SNP on Chromosome 5 (Genotype Tissue Expression, rs201461064)
Genes: SPDL1

## chr22_37146161_G_A_b38
SNP on Chromosome 22 (Genotype Tissue Expression, rs228975)
Genes: IL2RB

## chr17_349256_G_A_b38
SNP on Chromosome 17 (Genotype Tissue Expression, rs11871110)
Genes: RPH3AL

## chr1_95237888_G_T_b38
SNP on Chromosome 1 (Genotype Tissue Expression, rs1160318)
Genes: TLCD4

## chr5_77234524_A_G_b38
SNP on Chromosome 5 (Genotype Tissue Expression, rs6885099)
Genes: PDE8B

## chr13_98842292_C_T_b38
SNP on Chromosome 13 (Genotype Tissue Expression, rs12184913)
Genes: SLC15A1

## chr3_72455503_A_G_b38
SNP on Chromosome 3 (Genotype Tissue Expression, rs2118592)
Genes: RYBP

## chr6_134972507_T_C_b38
SNP on Chromosome 6 (Genotype Tissue Expression, rs4896121)
Genes: ALDH8A1, HBS1L

## chr7_34946985_G_A_b38
SNP on Chromosome 7 (Genotype Tissue Expression, rs1649220)
Genes: DPY19L1

## chr21_33454805_C_T_b38
SNP on Chromosome 21 (Genotype Tissue Expression, rs10154248)
Genes: TMEM50B

## chr5_80632397_G_A_b38
SNP on Chromosome 5 (Genotype Tissue Expression, rs1643635)
Genes: DHFR

## chr8_27540166_C_T_b38
SNP on Chromosome 8 (Genotype Tissue Expression, rs17057330)
Genes: EPHX2

## chr8_74193907_T_G_b38
SNP on Chromosome 8 (Genotype Tissue Expression, rs1532577)
Genes: JPH1

## chr7_100319793_G_A_b38
SNP on Chromosome 7 (Genotype Tissue Expression, rs112622797)
Genes: PILRB, PILRA

## chr17_41839974_A_T_b38
SNP on Chromosome 17 (Genotype Tissue Expression, rs4378664)
Genes: KLHL10

## chr4_184989733_C_T_b38
SNP on Chromosome 4 (Genotype Tissue Expression, rs13148345)
Genes: HELT

## chr20_18606089_C_CA_b38
SNP on Chromosome 20 (Genotype Tissue Expression)
Genes: DTD1

## chr6_32667088_G_C_b38
SNP on Chromosome 6 (Genotype Tissue Expression, rs114202618)
Genes: HLA-DQB2

## chr11_117293108_C_G_b38
SNP on Chromosome 11 (Genotype Tissue Expression, rs638405)
Genes: BACE1

## chr10_73372795_C_G_b38
SNP on Chromosome 10 (Genotype Tissue Expression, rs112870986)
Genes: CFAP70

## chr22_46263289_C_A_b38
SNP on Chromosome 22 (Genotype Tissue Expression, rs113101219)
Genes: PKDREJ

## chr20_2662768_C_T_b38
SNP on Chromosome 20 (Genotype Tissue Expression, rs6050986)
Genes: IDH3B

## chr11_671804_AAC_A_b38
SNP on Chromosome 11 (Genotype Tissue Expression, rs72434743)
Genes: TMEM80

## chr12_112938515_C_T_b38
SNP on Chromosome 12 (Genotype Tissue Expression, rs3815178)
Genes: OAS3

## chr12_24940924_A_G_b38
SNP on Chromosome 12 (Genotype Tissue Expression, rs976436)
Genes: BCAT1

## chr12_32686854_C_G_b38
SNP on Chromosome 12 (Genotype Tissue Expression, rs10844287)
Genes: DNM1L

